# G1/S transition of mitotic cell cycle

Organism: Bos taurus
Source: Gene Ontology annotations
Aspect: biological process
Evidence codes: IBA biological aspect of ancestor; IEA electronic annotation; ISS sequence or structural similarity

The mitotic cell cycle transition by which a cell in G1 commits to S phase. The process begins with the build up of G1 cyclin-dependent kinase (G1 CDK), resulting in the activation of transcription of G1 cyclins. The process ends with the positive feedback of the G1 cyclins on the G1 CDK which commits the cell to S phase, in which DNA replication is initiated.

Genes annotated directly (6):
- USP37 (ubiquitin specific peptidase 37): involved in, ISS; IBA; IEA
- CCND1 (cyclin D1): involved in, ISS; IBA
- MYC (MYC proto-oncogene, bHLH transcription factor): involved in, ISS; IEA
- SPDYA (speedy/RINGO cell cycle regulator family member A): involved in, IBA; IEA
- LATS2 (large tumor suppressor kinase 2): involved in, IBA; IEA
- TRIM71 (tripartite motif containing 71): involved in, ISS

Genes annotated directly: involved in, IBA (19):
CACUL1, CCNA1, CCNA2, CCNB1, CCNB2, CCNB3, CCND2, CCND3, CCNE2, CCNF, CCNG1, CCNG2, CCNI2, CCNJ, CCNO, CCNP, LATS1, LOC132345077, USP26

Genes annotated directly: involved in, IEA (9):
ACVR1B, CCNE1, E2F3, HINFP, PIM2, POLE, RCC1, RPS6KB1, SKP2

Identifier: GO:0000082
Parent terms: is a mitotic cell cycle phase transition; is a cell cycle G1/S phase transition
